Set: PMC4335056-pone.0116726.s005.xlsx-Biol 2 QE NOT FT-GENE Official Symbol NR4A2
Species: Homo sapiens
Database: Enrichr library Rummagene transcription factors
Study: PMC4335056
Set type: gene sets mined from supplementary tables of open-access papers
Resource: https://rummagene.com/

Genes (96):
- TKT (transketolase)
- VARS1 (valyl-tRNA synthetase 1)
- ACSF2 (acyl-CoA synthetase family member 2)
- TPI1 (triosephosphate isomerase 1)
- BCKDK (branched chain keto acid dehydrogenase kinase)
- HSPH1 (heat shock protein family H (Hsp110) member 1)
- NME2 (NME/NM23 nucleoside diphosphate kinase 2)
- MRPL46 (mitochondrial ribosomal protein L46)
- CAND1 (cullin associated and neddylation dissociated 1)
- EIF4G1 (eukaryotic translation initiation factor 4 gamma 1)
- HSP90AB3P (heat shock protein 90 alpha family class B member 3, pseudogene)
- MAP4 (microtubule associated protein 4)
- PSMD7 (proteasome 26S subunit, non-ATPase 7)
- GSTK1 (glutathione S-transferase kappa 1)
- PSMD11 (proteasome 26S subunit, non-ATPase 11)
- NFS1 (NFS1 cysteine desulfurase)
- ATIC (5-aminoimidazole-4-carboxamide ribonucleotide formyltransferase/IMP cyclohydrolase)
- SND1 (staphylococcal nuclease and tudor domain containing 1)
- PPA1 (inorganic pyrophosphatase 1)
- THNSL1 (threonine synthase like 1)
- ATP5PB (ATP synthase peripheral stalk-membrane subunit b)
- SLIRP (SRA stem-loop interacting RNA binding protein)
- MRPS7 (mitochondrial ribosomal protein S7)
- RPL11 (ribosomal protein L11)
- PLS3 (plastin 3)
- FKBP4 (FKBP prolyl isomerase 4)
- PGD (phosphogluconate dehydrogenase)
- EIF2S1 (eukaryotic translation initiation factor 2 subunit alpha)
- WARS2 (tryptophanyl tRNA synthetase 2, mitochondrial)
- HARS2 (histidyl-tRNA synthetase 2, mitochondrial)
- CAD (carbamoyl-phosphate synthetase 2, aspartate transcarbamylase, and dihydroorotase)
- ERAL1 (Era like 12S mitochondrial rRNA chaperone 1)
- ATP5F1B (ATP synthase F1 subunit beta)
- NME2P1 (NME2 pseudogene 1)
- HSP90AB1 (heat shock protein 90 alpha family class B member 1)
- PGK1 (phosphoglycerate kinase 1)
- PFDN2 (prefoldin subunit 2)
- VARS2 (valyl-tRNA synthetase 2, mitochondrial)
- NSF (N-ethylmaleimide sensitive factor, vesicle fusing ATPase)
- ETFDH (electron transfer flavoprotein dehydrogenase)
- IARS2 (isoleucyl-tRNA synthetase 2, mitochondrial)
- XPNPEP3 (X-prolyl aminopeptidase 3)
- LDHB (lactate dehydrogenase B)
- GFM2 (GTP dependent ribosome recycling factor mitochondrial GFM2)
- TXNRD2 (thioredoxin reductase 2)
- SMC4 (structural maintenance of chromosomes 4)
- CCT2 (chaperonin containing TCP1 subunit 2)
- MTPAP (mitochondrial poly(A) polymerase)
- HSPE1 (heat shock protein family E (Hsp10) member 1)
- PTCD1 (pentatricopeptide repeat domain 1)
- RPS13 (ribosomal protein S13)
- CFL1 (cofilin 1)
- CSE1L (chromosome segregation 1 like)
- MIPEP (mitochondrial intermediate peptidase)
- NNT (nicotinamide nucleotide transhydrogenase)
- ACSF3 (acyl-CoA synthetase family member 3)
- PSMD3 (proteasome 26S subunit, non-ATPase 3)
- ADD1 (adducin 1)
- PDCD6IP (programmed cell death 6 interacting protein)
- SHMT2 (serine hydroxymethyltransferase 2)
- DYNC1H1 (dynein cytoplasmic 1 heavy chain 1)
- ATP2A2 (ATPase sarcoplasmic/endoplasmic reticulum Ca2+ transporting 2)
- SUCLG1 (succinate-CoA ligase GDP/ADP-forming subunit alpha)
- NME1-NME2 (NME1-NME2 readthrough)
- DPYSL3 (dihydropyrimidinase like 3)
- FAHD1 (FAH domain containing oxaloacetate decarboxylase 1)
- PPP2R1A (protein phosphatase 2 scaffold subunit Aalpha)
- YWHAQ (tyrosine 3-monooxygenase/tryptophan 5-monooxygenase activation protein theta)
- ACSS1 (acyl-CoA synthetase short chain family member 1)
- CAP1 (cyclase associated actin cytoskeleton regulatory protein 1)
- NDUFAF7 (NADH:ubiquinone oxidoreductase complex assembly factor 7)
- PFKP (phosphofructokinase, platelet)
- CAPZB (capping actin protein of muscle Z-line subunit beta)
- UBA1 (ubiquitin like modifier activating enzyme 1)
- DBN1 (drebrin 1)
- PMPCB (peptidase, mitochondrial processing subunit beta)
- PSMD1 (proteasome 26S subunit, non-ATPase 1)
- MRPS18B (mitochondrial ribosomal protein S18B)
- FDXR (ferredoxin reductase)
- PRKDC (protein kinase, DNA-activated, catalytic subunit)
- RARS2 (arginyl-tRNA synthetase 2, mitochondrial)
- HDHD5 (haloacid dehalogenase like hydrolase domain containing 5)
- LRRC47 (leucine rich repeat containing 47)
- COPS4 (COP9 signalosome subunit 4)
- ECI2 (enoyl-CoA delta isomerase 2)
- SDHB (succinate dehydrogenase complex iron sulfur subunit B)
- MCCC1 (methylcrotonyl-CoA carboxylase subunit 1)
- MRPS26 (mitochondrial ribosomal protein S26)
- ATP5F1A (ATP synthase F1 subunit alpha)
- GSR (glutathione-disulfide reductase)
- PSMC6 (proteasome 26S subunit, ATPase 6)
- ELAC2 (elaC ribonuclease Z 2)
- LETM1 (leucine zipper and EF-hand containing transmembrane protein 1)
- NUBPL (NUBP iron-sulfur cluster assembly factor, mitochondrial)
- PCCB (propionyl-CoA carboxylase subunit beta)
- IMPDH2 (inosine monophosphate dehydrogenase 2)
